Organism: Gallus gallus
Source: Gene Ontology annotations
Aspect: biological process
Evidence codes: IBA biological aspect of ancestor

Genes annotated directly: involved in, IBA (4):
POLE3, PCNA, POLA1, POLE

GO term: leading strand elongation
The process in which an existing DNA strand is extended continuously in a 5' to 3' direction by activities including the addition of nucleotides to the 3' end of the strand, complementary to an existing template, as part of DNA replication. Leading strand elongation proceeds in the same direction as the replication fork.
Identifier: GO:0006272
Parent terms: is a DNA strand elongation involved in DNA replication
